choline transport (GO:0015871)
Homo sapiens, miEAA, GO Annotations indirect mature

microRNAs (60):
- hsa-miR-186-5p
- hsa-miR-3659
- hsa-miR-320a-3p
- hsa-miR-6790-5p
- hsa-miR-3941
- hsa-miR-5692a
- hsa-miR-4789-3p
- hsa-miR-1-3p
- hsa-miR-875-5p
- hsa-miR-493-5p
- hsa-miR-5187-5p
- hsa-miR-3133
- hsa-miR-4668-5p
- hsa-miR-329-3p
- hsa-miR-6744-5p
- hsa-miR-708-5p
- hsa-miR-4658
- hsa-miR-129-5p
- hsa-miR-3185
- hsa-miR-192-3p
- hsa-miR-8485
- hsa-miR-7161-3p
- hsa-miR-203a-3p
- hsa-miR-6865-3p
- hsa-miR-19b-3p
- hsa-miR-6506-5p
- hsa-miR-3646
- hsa-miR-619-5p
- hsa-miR-651-3p
- hsa-miR-2681-5p
- hsa-miR-5695
- hsa-miR-4797-5p
- hsa-miR-552-3p
- hsa-miR-764
- hsa-miR-130b-3p
- hsa-miR-6830-5p
- hsa-miR-1283
- hsa-miR-124-3p
- hsa-miR-6728-5p
- hsa-miR-92a-3p
- hsa-let-7g-3p
- hsa-miR-1197
- hsa-miR-603
- hsa-miR-3675-3p
- hsa-miR-362-3p
- hsa-miR-4436a
- hsa-miR-5000-3p
- hsa-miR-323b-3p
- hsa-miR-122-5p
- hsa-miR-3156-5p
- hsa-miR-4311
- hsa-let-7a-2-3p
- hsa-miR-335-5p
- hsa-miR-6809-5p
- hsa-miR-320c
- hsa-miR-545-5p
- hsa-miR-4684-5p
- hsa-miR-574-5p
- hsa-let-7c-3p
- hsa-miR-5589-3p
